Relations of Homo sapiens BMAL1 in MSigDB transcription factor motif sets, through Pathway Commons

BMAL1 has its expression controlled by CDC5L; E2F1; FOXF2; FOXJ2; GTF2A1; GTF2A2; HIF1A; JUN; LHX3; MEF2A; MSX1; MYB; NR1H4; PRRX2; RORA [PMID 9079689, 9144434]; SP1; SPZ1; VDR; VSX1; ZEB1; ZHX2.